Organism: Homo sapiens
Source: Enrichr library Virus-Host PPI P-HIPSTer 2020
Set type: human proteins that interact, or are predicted to interact, with a virus or viral protein
Resource: http://phipster.org/

Genes (77):
LILRB2, CD8A, YWHAQ, EGFR, SFN, APP, IHH, UBC, STAT3, B2M, IGSF3, HSPA8, ITGA4, CD244, USP19, CD4, BAG3, SRC, TUBB, UBD, SIRPA, GPA33, VARS1, HAPLN2, PSME3,
PSMD4, LILRB1, VCAM1, CD7, CD101, YWHAG, STAT1, PTPRD, GRK2, ATM, PSMD1, EZR, DST, KIR3DS1, SIRPB2, YWHAZ, PSME2, PSME1, TLN1, EP300, ESR1, HSPA4, IGSF9, VPREB3, Q6P2N6,
YWHAB, THY1, SQSTM1, ARHGEF4, FN1, CTNNB1, TTN, MSN, TRIM28, PTK2, HSP90AA1, HSP90AB1, TP53, TNFRSF1A, PTPRB, GRB2, ARRB2, BRCA1, TRGV3, CTLA4, SMAD3, IGSF8, CD79A, SIRPB1, YWHAE,
CLTC, YWHAH

Gene list: West Nile virus H442 envelope protein
